microRNA set: non-motile cilium
Species: Homo sapiens
Database: miEAA, miRPathDB GO Cellular component mature

microRNAs (1):
hsa-miR-2277-5p
